# MCM4 (MCM DNA helicase complex subunit MCM4)

Organism: Saccharomyces cerevisiae
Source: TFLink, small- and large-scale evidence

Targets (156):
IFM1, PEX22, BOI1, FKH2, MPE1, SKO1, SPO1, SWM2, UBP16, LCD1, STT4, REC114, URM1, RPC19, MIC19, RTC4, ECM8, GDI1, PFA3, SCY1, ELF1, ECM4, IMD2, YRF1-5, SLX4,
TFS1, COS8, TCM62, FRM2, ADE2, TDH1, SGN1, RPC34, RLI1, DML1, HEM2, PHO87, MET5, BER1, SLN1, MRPL24, CYC3, ECM5, SMC1, RIF1, MER1, ITT1, SHH3, JLP2, PRP24,
TEX1, IML1, COT1, ELP6, SWF1, FAA1, ECM22, MRPL35, GTO3, MDH3, APE3, PUP2, HBN1, TY1A-ER2, SLI1, COS6, TKL1, ERD2, QNS1, SEI1, APC9, NOC3, URB1, APQ13, HSP42,
SGE1, UBC12, RPL9B, SHE2, SKI6, PST2, YET3, TOA2, TY1B-ER2, NPP1, MIP6, ECM9, GAL3, MKK2, DUG3, YPT53, XKS1, HSP31, MCM2, RGT2, MDV1, PPX1, SNP1, CDC15, GLC8,
PAU6, NKP1, SPO11, RTK1, PDR18, SEC20, PES4, YIH1, DER1, VIK1, ECM18, BDF2, NGL3, SRO7, STF2, GUP1, CDA1, ZUO1, CAF40, KSS1, ECM15, TY1B-ML1, UBC4, GDH3, EMC4,
GPA1, PAI3, RCE1, ECM10, TFC1, GMC2, FLR1, YHI9, NTE1, HXT5, ASE1, MRX7, DCV1, PEP4, ICL1, SCM3, SML1, COS5, PGS1, ECM11, RAD30, LOT5, GMC1, TPD3, FOX2,
GAL2, UBC13, TY1A-ML1, RRB1, ERB1, HRI1
